Disease: MASA syndrome
Species: Homo sapiens
Database: Orphanet rare diseases and associated genes
Description: A X-linked, clinical subtype of L1 syndrome, characterized by mild to moderate intellectual disability, delayed development of speech, hypotonia progressing to spasticity or spastic paraplegia, adducted thumbs, and mild to moderate distension of the cerebral ventricles.
Identifier: ORPHA:2466
Parent terms: is a L1 syndrome; is a X-linked complex spastic paraplegia

Associated genes (1):
- L1CAM (L1 cell adhesion molecule): disease-causing germline mutation(s), PMID:20301657
